beta-catenin binding
Bos taurus, Gene Ontology annotations

Binding to a catenin beta subunit.

Identifier: GO:0008013
Parent terms: is a protein binding
Aspect: molecular function
Evidence codes: IBA biological aspect of ancestor; IEA electronic annotation; ISS sequence or structural similarity

Genes annotated directly (1):
- CXADR (CXADR Ig-like cell adhesion molecule): enables, ISS

Genes annotated directly: enables, IEA (43):
AMER1, APC2, AR, ASH2L, AXIN1, BTRC, CBY1, CDH26, CHD8, CTNND2, DACT1, DLG5, DVL1, EP300, ESR1, FOXO3, GJA1, GLI3, GSK3B, HDAC6, KANK1, KDM6B, KLF4, LEF1, LZIC,
MED12, MED12L, NHERF1, NHERF2, NUMB, PIN1, PTPRJ, PTPRT, PTPRU, RNF220, RUVBL2, SALL1, SETD1A, SMAD7, SOX17, SUFU, TCF7, TCF7L2

Genes annotated directly: enables, IEA; IBA (4):
- BCL9 (BCL9 transcription coactivator)
- APC (APC regulator of WNT signaling pathway)
- BCL9L (BCL9 like)
- CTNNBIP1 (catenin beta interacting protein 1)

Genes annotated directly: enables, IBA (17):
- AXIN2 (axin 2)
- CDH10 (cadherin 10)
- CDH12 (cadherin 12)
- CDH13 (cadherin 13)
- CDH15 (cadherin 15)
- CDH18 (cadherin 18)
- CDH2 (cadherin 2)
- CDH20 (cadherin 20)
- CDH24 (cadherin 24)
- CDH3 (cadherin 3)
- CDH4 (cadherin 4)
- CDH6 (cadherin 6)
- CDH7 (cadherin 7)
- CDHR1 (cadherin related family member 1)
- CTNNA1 (catenin alpha 1)
- DCHS1 (dachsous cadherin-related 1)
- DSC1 (desmocollin 1)

Genes annotated directly: enables, IBA; IEA (4):
AJAP1, CDH1, CDH5, CTNNA3
